Organism: Drosophila melanogaster
Source: FlyEnrichr library GO Biological Process GeneRIF
Set type: genes linked to the term through PubMed papers that mention both

Genes (14):
- ALiX (ALG-2 interacting protein X)
- aurB (aurora B)
- Cog7 (Component of oligomeric golgi complex 7)
- Map205 (Microtubule-associated protein 205)
- pcs (parcas)
- pnut (peanut)
- polo (polo)
- Rab1 (Rab1)
- Rab11 (Rab11)
- sau (sauron)
- shrb (shrub)
- spg (sponge)
- Src64B (Src oncogene at 64B)
- Tudor-SN (Tudor staphylococcal nuclease)

Gene set: regulation of cytokinesis (GO:0032465)
